Organism: Sus scrofa
Source: Gene Ontology annotations
Aspect: biological process
Evidence codes: IEA electronic annotation

Genes annotated directly: involved in, IEA (5):
- CTSL (cathepsin L)
- CAV2 (caveolin 2)
- PIKFYVE (phosphoinositide kinase, FYVE-type zinc finger containing)
- TPCN2 (two pore segment channel 2)
- EPS15 (epidermal growth factor receptor pathway substrate 15)

Further genes annotated to more specific terms (1):
- SIGLEC1 (sialic acid binding Ig like lectin 1)

GO term: receptor-mediated endocytosis of virus by host cell
Any receptor-mediated endocytosis that is involved in the uptake of a virus into a host cell; successive instances of virus endocytosis result in the accumulation of virus particles within the cell.
Identifier: GO:0019065
Synonyms: receptor mediated endocytosis by host of virus particle; receptor mediated endocytosis of virus by host; receptor mediated endocytosis of virus particle by host; receptor-mediated endocytosis of virus by host; viral receptor mediated endocytosis; virus receptor-mediated endocytosis by host
Parent terms: is a receptor-mediated endocytosis; is a endocytosis involved in viral entry into host cell; part of symbiont entry into host cell
Child terms with annotated genes: clathrin-dependent endocytosis of virus by host cell (1)
